Cell type: Adipocytes
Species: Homo sapiens
Database: PanglaoDB
Organ: Connective tissue
Germ layer: Mesoderm

Canonical markers (103):
PIKFYVE, TLR4, FGF7, PRDM16, EBF2, AQP5, ACSL1, LPIN1, MMP2, ZBTB16, METRNL, MAOB, H6PD, CITED1, PTGES, CREB3L1, ANGPTL2, ELOVL3, CCL11, PPARG, TFE3, NNMT, FFAR2, APOC1, CIDEC,
STEAP4, ADRB2, MNDA, CAVIN1, SOCS1, NQO1, TMEM26, GULP1, FMO1, AGT, PPARGC1A, TBX1, TNFRSF9, DEPTOR, ADIPOQ, MT2A, TSPO, ADAMTS5, LOX, EGFR, TLR2, FABP4, CYP11B2, GDF10, LRP1,
POSTN, DPT, PDE3B, LBP, CDO1, BCAT2, AOC3, CPT1B, XDH, LGALS12, LHX8, RARRES2, SLC1A5, AR, ADRB3, ESM1, CYP1B1, CPXM1, METRN, HOXC9, ACADSB, MEST, ZNF423, MYO1C, MC2R,
CYP27A1, UCP1, PNPLA2, COL6A2, LEP, ACVR1C, HSD11B1, SLC36A2, ADRB1, AZGP1, PCK1, SERPINF1, P2RX5, PLIN1, TCF21, CPPED1, CIDEA, STAT6, SLC2A4, NMB, CFD, ADM2, EPSTI1, TRIP10, FZD4,
C3, MPZL1, RETN

Other markers (14):
RSPO3, CRNDE, CYTH3, ARNT, COL5A3, TIMP1, APPL2, APOL6, SULT1A1, FST, ADAM12, SYAP1, NR1H3, PXMP2
